Echovirus E16 VP4
Homo sapiens, Enrichr library Virus-Host PPI P-HIPSTer 2020

Set type: human proteins that interact, or are predicted to interact, with a virus or viral protein
Resource: http://phipster.org/

Genes (20):
STAT1, STAT3, NMT1, TRIB3, UBD, CSNK2A1, B2M, SRC, CTNNB1, SUMO2, GRB2, EIF2AK2, ESR1, UBC, EGFR, GSK3B, SQSTM1, ATM, CUL3, SUMO1
